GO term: positive regulation of CD8-positive, alpha-beta cytotoxic T cell extravasation
Species: Rattus norvegicus
Database: Gene Ontology annotations
Description: Any process that activates or increases the frequency, rate or extent of CD8-positive, alpha-beta cytotoxic T cell extravasation.
Identifier: GO:2000454
Parent terms: is a positive regulation of CD8-positive, alpha-beta T cell extravasation; is a regulation of CD8-positive, alpha-beta cytotoxic T cell extravasation
Regulates: positively regulates CD8-positive, alpha-beta cytotoxic T cell extravasation
Aspect: biological process
Evidence codes: IEA electronic annotation; ISO sequence orthology; ISS sequence or structural similarity

Genes annotated directly (1):
- Fadd (Fas associated via death domain): involved in, ISS; IEA; ISO
